primary erythermalgia
Homo sapiens, GenCC gene-disease validity submissions

Identifier: MONDO:0007571

Genes (1):
- SCN9A (sodium voltage-gated channel alpha subunit 9): strong (autosomal dominant, Genomics England PanelApp); supportive (autosomal dominant, Orphanet) PMID:15958509; definitive (autosomal dominant, G2P) PMID:14985375 PMID:15958509
